Organism: Homo sapiens
Source: Rat Genome Database disease ontology annotations
Evidence codes: EXP inferred from experiment; IAGP association of genotype and phenotype; ISS sequence or structural similarity

Genes annotated directly (4):
- EDA (ectodysplasin A): EXP from CTD PMID:17941886
- EFNB1 (ephrin B1): EXP from CTD PMID:15124102; IAGP from ClinVar; IAGP from OMIM; 8 more
- OPHN1 (oligophrenin 1): EXP from CTD PMID:17941886
- PJA1 (praja ring finger ubiquitin ligase 1): EXP from CTD PMID:17941886

Disease: craniofrontonasal syndrome
A syndrome that has material basis in mutation in the EFNB1 gene on chromosome Xq13 and is characterized in hemizygous males by hypertelorism and with greater severity in females by frontonasal dysplasia, craniofacial asymmetry, craniosynostosis, bifid nasal tip, grooved nails, wiry hair, and abnormalities of the thoracic skeleton.
Identifier: DOID:14737
Synonyms: CFND; CFNS; craniofrontonasal dysostosis; craniofrontonasal dysplasia; EFNB1-related condition
Parent terms: is a X-linked dominant disease; is a syndrome; is a Craniofacial Abnormalities
